# adenylate cyclase-activating adrenergic receptor signaling pathway

Organism: Gallus gallus
Source: Gene Ontology annotations
Aspect: biological process
Evidence codes: IBA biological aspect of ancestor; IEA electronic annotation; ISS sequence or structural similarity

An adenylate cyclase-activating G protein-coupled receptor signaling pathway initiated by a ligand binding to an adrenergic receptor on the surface of the target cell, and ending with the regulation of a downstream cellular process.

Genes annotated directly (5):
- A0A8V0YDX3: involved in, IBA; IEA
- ADCY9 (adenylate cyclase 9): involved in, IEA; ISS
- ADRA2A (adrenoceptor alpha 2A): involved in, IBA; IEA
- ADRB1 (adrenoceptor beta 1): involved in, IBA; IEA
- RAPGEF2 (Rap guanine nucleotide exchange factor 2): involved in, IEA

Genes annotated directly: involved in, IBA (7):
- A0A8V0Z6Z5
- LOC770277 (D(1B) dopamine receptor-like)
- ADRA1D (adrenoceptor alpha 1D)
- DD1CR (dopamine D1C receptor)
- ADRA1B (adrenoceptor alpha 1B)
- CHRM4 (cholinergic receptor muscarinic 4)
- CHRM3 (cholinergic receptor muscarinic 3)

Identifier: GO:0071880
Synonyms: activation of adenylate cyclase activity by adrenergic receptor signalling pathway; adrenergic receptor, adenylate cyclase activating pathway; adrenergic receptor, adenylyl cyclase activating pathway
Parent terms: is a adenylate cyclase-activating G protein-coupled receptor signaling pathway; is a adrenergic receptor signaling pathway
